# hydrogen peroxide transmembrane transport

Organism: Bos taurus
Source: Gene Ontology annotations
Aspect: biological process
Evidence codes: IEA electronic annotation

The process in which H2O2 is transported across a membrane.

Genes annotated directly (2):
- AQP8 (aquaporin 8): involved in, IEA
- A0AAF6YHR7: involved in, IEA

Identifier: GO:0080170
Synonyms: hydrogen peroxide membrane transport
Parent terms: is a transmembrane transport
